Gene set: alveoli
Species: Homo sapiens
Database: Harmonizome dataset GeneRIF Biological Term Annotations
Set type: biological term
Association: gene-biological term associations from literature-supported statements describing functions of genes
Measurement: association by literature curation

Genes (7):
CYP3A4 F2RL1 MDK MMP7 NHERF2 SERPINA1 TNC
